# alpha-lobe

Organism: Drosophila melanogaster
Source: FlyBase phenotype annotations (phenotypic class, or the anatomical structure affected)

Genes whose perturbation gives this phenotype (1):
- Src64B (Src oncogene at 64B): Src64B<PI> PMID:14608664
